BNC1 (basonuclin zinc finger protein 1)
Homo sapiens, ChEA3 tissue library, brain

Content: genes co-expressed with the factor in samples of this tissue

Co-expressed genes (300):
KRT18 KRT8 CDH3 CLDN6 PRR15 DSP HAND1 SPINT1 CDH1 ANXA3 PKP3 RHOXF1P1 CST6 KRT7 GATA3 VGLL1 HAPLN1 SLC7A5 ITGB6 WNT6 HSPG2 KANK4 ZBED2 EPS8L2 GABRP
ANO9 MYL7 KRT19 TGM2 IGF2 DSG2 AHNAK TPM1 TINAGL1 LYPD6B CTAGE8 VTCN1 PKP2 FLNB SACK1B SACK1H GRHL2 ESRP1 SLC2A3 ARHGEF34P FREM2 ADAMTSL4 RHOXF1P3 RHOD CTB-60B18.23
LAMA5 ENPEP CGB7 S100A11 ADGRG6 BCAM KDF1 SFN SP6 GDF6 F11R PIEZO1 EPCAM ARHGEF5 EPAS1 KRT18P28 KRT8P18 MYO1C SLCO2A1 NBEAL2 C19orf33 PRSS8 CLDN7 CTB-60B18.22 CPZ
AP1M2 TBX3 CTSV PTPRF NPBWR1 GPRC5A RBBP8NL TNFSF8 GJD3 FLNC SH2D4A MYO1D CAPN2 CGN MYOF LAMC2 FERMT1 FLII RHOXF1P2 PTK7 LAMB3 CDC42BPG PAPPA2 JUP SPINT2
ARSI CRYBG2 AC069513.1 PRSS22 ERRFI1 ST14 PERP AMOT ITPR3 LRATD2 COL5A1 BCL9L MYH9 NKX2-8 P2RY2 LAMB1 AREG STXBP2 ACTN4 DAG1 PPL HPGD CARD11 ACTN1 TJP2
PXN PFN1 PEAR1 COL18A1 COL17A1 CDX2 SLC27A6 LRRN4 COL12A1 CDC50B KRTAP2-3 MFSD6L MYL9 ITGA9 PERM1 CAVIN1 LSR SBNO2 DSC2 HMGA1 WDR1 CTAGE4 MMP9 ACTC1 ADAMTS18
MST1R MT1B SHC1 KRT80 SLC4A2 FN1 YAP1 GJB3 IGFBP3 SDC4 CAPN1 CRISP3 ANKRD63 PRSS12 TLN1 OVOL1 WDR86 FOXE3 CBLC JPH2 FURIN TAGLN2 TNFSF15 GATA6 NDST1
LASP1 RAVER1 DENND1C LMNB2 GALNT3 PLEKHN1 EDDM3A NIBAN2 NLRP7 BHLHA15 RPS2P5 MYEOV TEAD3 PRAG1 MMP23A GAL ZYX MPZL1 PLEKHG4 BAMBI IQGAP1 MXRA5 CNN2 GRB7 S100A16
AFAP1L2 EZR EIF4G1 MAN1A1 RAB25 GANAB CCN4 TMEM54 CNOT12 VIT FBLN1 POGLUT3 PALM2AKAP2 HSD3B1 FBXL21P PODXL HAND2 FIGNL2 ANXA11 KRT8P45 FBN3 PPAN-P2RY11 ZNF185 NHSL3 SLC12A4
P4HB S100A10 LAMC1 ARHGAP29 SEPTIN9 NECTIN2 FLNA DMKN SLC7A2 ISYNA1 SEMA3D PDLIM1 AMOTL2 GLB1 SMTNL2 HDGF TRIM28 RAD23B STK26 LCP1 LRRC59 TMEM238 AGRN ITGB1 LAD1
TXNDC5 TRIP10 MME ARHGAP28 VARS1 CASR CCN1 TRNP1 PHLDB2 RRBP1 RP11-761N21.2 ACTB ATP12A CARM1 PKM RPS6KA4 MMP14 PLAU CDKN2A KIRREL1 CALR CRYGN FGFBP1 NFKB2 HDLBP
MARVELD1 KB-1269D1.8 LRP2 TBC1D1 IRF6 FSTL1 EIF3B RP13-1032I1.10 KRT16P2 FRMD6 SLC1A5 XXBAC-BPG246D15.9 TNFRSF21 CREB3L2 TPM4 GIPC1 GRN KRT8P14 RHOF IRAK1 GATA2 BAIAP2L1 SLC16A13 RAB34 G6PD
